PMC7848376-SCT3-10-251-s003.docx-0-AKT1 AKT1
Homo sapiens, Enrichr library Rummagene kinases

Study: PMC7848376
Set type: gene sets mined from supplementary tables of open-access papers
Resource: https://rummagene.com/

Genes (17):
CAMK2G ALDOA ARNT CYBB EGFR AKT2 CUL2 EDN1 CDKN1A EGLN1 BCL2 EGLN2 ANGPT2 CDKN1B AKT3 CREBBP CAMK2D
